Set: TG(20:3(5Z,8Z,11Z)/16:0/20:5(5Z,8Z,11Z,14Z,17Z))
Species: Homo sapiens
Database: Harmonizome dataset HMDB Metabolites of Enzymes
Link: http://www.hmdb.ca/metabolites/HMDB50919
Set type: metabolite
Association: protein-metabolite associations by manual literature curation
Measurement: association by literature curation

Genes (34):
- LIPA (lipase A, lysosomal acid type)
- LIPG (lipase G, endothelial type)
- MGLL (monoglyceride lipase)
- PLB1 (phospholipase B1)
- APOB (apolipoprotein B)
- SLC27A1 (solute carrier family 27 member 1)
- MOGAT2 (monoacylglycerol O-acyltransferase 2)
- PNLIPRP1 (pancreatic lipase related protein 1)
- PNLIP (pancreatic lipase)
- LIPC (lipase C, hepatic type)
- LIPF (lipase F, gastric type)
- CPT1A (carnitine palmitoyltransferase 1A)
- CPT2 (carnitine palmitoyltransferase 2)
- PNLIPRP2 (pancreatic lipase related protein 2 (gene/pseudogene))
- CES1 (carboxylesterase 1)
- MTTP (microsomal triglyceride transfer protein)
- APOA5 (apolipoprotein A5)
- DGAT2 (diacylglycerol O-acyltransferase 2)
- CD36 (CD36 molecule (CD36 blood group))
- P4HB (prolyl 4-hydroxylase subunit beta)
- APOE (apolipoprotein E)
- APOA4 (apolipoprotein A4)
- CETP (cholesteryl ester transfer protein)
- LIPE (lipase E, hormone sensitive type)
- APOC3 (apolipoprotein C3)
- LPL (lipoprotein lipase)
- DGAT1 (diacylglycerol O-acyltransferase 1)
- CEL (carboxyl ester lipase)
- PNPLA4 (patatin like domain 4, phospholipase and triacylglycerol lipase)
- MOGAT1 (monoacylglycerol O-acyltransferase 1)
- PNPLA3 (patatin like domain 3, 1-acylglycerol-3-phosphate O-acyltransferase)
- CPT1B (carnitine palmitoyltransferase 1B)
- MOGAT3 (monoacylglycerol O-acyltransferase 3)
- APOA1 (apolipoprotein A1)
